Tubular Aggregate Myopathy
Homo sapiens, DisGeNET, curated associations

UMLS: C0410207
Class: Disease or Syndrome

Associated genes (14):
- STIM1 (stromal interaction molecule 1): score 0.70; CTD, ORPHANET; 1 papers
- ORAI1 (ORAI calcium release-activated calcium modulator 1): score 0.60; CTD, ORPHANET; 1 papers
- CASQ1 (calsequestrin 1): score 0.32; ORPHANET; 2 papers
- ACTA1 (actin alpha 1, skeletal muscle): score 0.30; CTD; 0 papers
- BIN1 (bridging integrator 1): score 0.30; CTD; 1 papers
- DNM2 (dynamin 2): score 0.30; CTD; 1 papers
- MTM1 (myotubularin 1): score 0.30; CTD; 1 papers
- MYH7 (myosin heavy chain 7): score 0.30; CTD; 0 papers
- RYR1 (ryanodine receptor 1): score 0.30; CTD; 1 papers
- TPM2 (tropomyosin 2): score 0.30; CTD; 0 papers
- TPM3 (tropomyosin 3): score 0.30; CTD; 0 papers
- SELENON (selenoprotein N): score 0.30; CTD; 0 papers
- MTMR14 (myotubularin related protein 14): score 0.30; CTD; 0 papers
- CCDC78 (coiled-coil domain containing 78): score 0.30; CTD; 0 papers
